# PPARA (peroxisome proliferator activated receptor alpha)

Organism: Homo sapiens
Source: ChEA3 tissue library, fibroblast
Content: genes co-expressed with the factor in samples of this tissue

Co-expressed genes (300):
HNRNPA1P54, SHOX, RP4-569D19.5, ZNF26, GDPGP1, TPH1, EYA1, SLC2A4, DNASE1, PLCE1, FGF12, MACC1, ZNF333, RAB11FIP1, PLD5, ARID3A, FAM184B, AMER3, BCDIN3D, RP5-994D16.11, RBM22P2, DPP6, CADPS, PCDHB1, ZNF268,
SPATA17, SULT1A1, PPM1N, SPATA4, CFAP157, EFR3B, ANK3, FGF8, CD47, MTHFD2P1, TIMM50, SLITRK4, BTBD7P1, FBXL17, CNKSR2, MIA2, C16orf54, GPR35, RP11-93O17.2, RAB12, LRRC37A, TRIM41, SLC3A1, SPINT2, ZNF578,
TRIM72, DCUN1D3, RHD, PGBD4, SCUBE1, TOX4, HMGN1P14, MARVELD3, HSPA1B, ZNF397, SLC25A48, PTGIR, GPLD1, GPM6A, HIF3A, LLNLF-187D8.1, CELF4, STRIP2, PCDHGA10, WIPF3, EMX2, U2AF1L4, ERBB3, EMP2, RP11-113I24.1,
LIPH, KLHL30, PCDH17, CD226, PPIL6, CACNA1A, SDC3, CNR2, ARHGEF26, PRCP, KIAA1210, PLEKHA3, USF1, GPR85, PDE11A, ZNF652, ITGAX, BTBD9, IL5RA, GRIN2A, MDGA2, PRRT2, LRRC4C, TNFRSF25, RP11-334E6.2,
SYT14, STK31, DAW1, UBTFL9, ZSWIM1, SLC26A4, MON1B, MPZL3, LMO3, NEUROD1, RP11-38O23.4, LTB4R, ELAVL3, TIPE1, KCNJ3, ERCC4, RP11-451G4.2, LMOD3, LYPD4, RP11-503N18.5, ZDHHC15, AC083899.1, RP11-43P5.1, RPSAP48, LANCL3,
CCR4, PRRG3, ZNF70, RSRC1, SENP2, ZNF280B, HAUS5, VAMP2, SIX3, FADS3, RPS3AP46, XKR4, FGF18, GRM3, RBFOX3, RSKR, PCDH9, CD3G, METTL16, CDKL1, ZNF66, ALG14, MOGAT3, FMR1, ADNP,
SHROOM1, SCYL3, MYOG, HTATSF1P1, CACNA1E, ADH6, ZNF320, TNFRSF13C, SFI1, KCNMB1, ME2, PER2, GCM1, PDGFA, KXD1, AC000367.1, DAAM1, TRPM4, ABC7-42418200C9.1, SLITRK5, PAX5, GJD2, SRCIN1, MAFF, H2BC26,
TIAL1, C10orf67, RP11-44M6.3, SUZ12P1, RPGRIP1, PCNX2, FOXP1, RNASEH2B, NOG, MLLT3, FAM110B, PTAFR, RP11-473P24.2, CICP27, ANKRD13D, HDHD3, NIFKP4, FAM107A, MS4A2, RAD52, CCNC, ACSF3, SERAC1, GPATCH2, CELF5,
CTD-2062F14.2, ZNF414, TTC28, ZNF100, WIPF2, PIGX, RRN3P3, MYH7B, RP11-229P13.2, CAMK2B, NEGR1, HOMER2, ZBTB20, ANKS1B, COL19A1, RNF122, STARD9, BPNT1, PAK3, CACNA1D, MMACHC, DOK2, AC073055.2, WNT3, ZC2HC1C,
TTC39C, RGS9, SLC29A4, TRIM38, AC091493.1, KLLN, STAG2, KCNJ15, PDZD7, MIX23, PARD6B, RP11-354K4.1, RP1-34L19.1, CHST5, GTF2IP13, LGI1, ZNF891, HNRNPA1P40, ZNF527, FILIP1, GABBR2, TCEANC, OPRK1, RP11-694O4.1, NOS1AP,
SRGAP2B, SSH1, FBXO48, PIAS2, SKIDA1, MS4A10, POU2F3, DENND4A, ICA1L, FOXB1, THRB, TNRC6B, MSX1, FFAR2, PAX1, RAD51C, PEAK3, HINT3, ANKS4B, TNIP3, EFCAB11, NTNG1, RHOXF2B, VTI1BP1, UGT2B11,
NMD3, DNMT3A, CCNDBP1, NOX4, COMMD4, CTSLP2, RUNX3, ZNF546, MRPS23, BTN3A2, BAP1, SAMD12, KHDRBS2, CSMD1, RIPOR2, SP110, TTC7B, AFMID, HLA-DQA1, SRSF4, RP11-111M22.2, EEF1A1P31, CCDC180, DCP1A, NPAS3
